Organism: Homo sapiens
Source: Harmonizome dataset Klijn et al., Nat. Biotechnol., 2015 Cell Line Gene Expression Profiles
Set type: cell line
Association: gene-cell line associations by differential expression of gene across cell lines
Measurement: gene expression by RNA-seq

High expression (754):
MYH16, TRPM4, MOB3C, PTGES, MKNK1, GRAMD1B, ARL13A, TYMP, LYPD3, GYS1, CSNK1E, TUFT1, PSCA, TRMT2B, MKNK1-AS1, PXN-AS1, PPFIA3, RDH13, FAM174B, SLC16A4, SULT2B1, SNRNP70, SMOX, OPN3, LIN7B,
SCAF1, TMEM139, TICAM1, SLC39A1, PRR12, C19orf25, TIRAP, LOC100128653, ZNF185, JAK1, BCL2L12, ZNF774, GPR157, FPGT-TNNI3K, IER5, TARS3, PNKP, GSEC, WNT9A, BCL9L, INF2, LOC100506286, WDR20, TRAF2, RND1,
SDCBP2, CLCF1, STAT3, SLC25A43, CNOT3, SLC9A1, RIN3, PPP4R1, FLVCR2, MINK1, ARPC1A, MYO18A, PTPRF, SPATA32, PHKA1, ELOVL1, AMDHD1, GRIN2D, CEACAM19, SPRYD3, STRIP2, NSFL1C, NUP210L, MAFK, IRF3,
CC2D1B, VPS16, CRYBG2, PIPSL, RHOV, TNS4, RPS26, RNF207, TRIM17, TRIM34, PTPRH, SCO2, SLC16A8, PLEKHA8P1, FURIN, KMO, HMGA1P4, CGN, ZNF710, BICRA, MGAT4A, DGAT2, EFR3B, GM2A, TSKU,
CCNK, CDH3, CTSL, TRIM6-TRIM34, TTYH1, DYNLT4, GREP1, PACSIN3, ARHGEF4, FKBP1A-SDCBP2, PKD1L2, LMTK3, SIN3B, TRMT61A, RUNDC1, TEDC1, EPS8L1, CNNM4, CFAP157, FPGT, CDC42BPB, MYD88, G6PD, FAM110A, FXYD5,
ARRDC1, ZNF341, SMURF1, LINC00482, HMGN2P46, CCDC17, SLC27A4, CIB1, AP2A1, EPAS1, KIAA1549, PHLDB3, PLD2, ACOT11, CORO6, INTS3, TPM3, EFNA1, SMIM5, SQOR, POLG, MAPK15, PXN, CCNJL, AVPI1,
ARNT2, AMOTL1, GCN1, DRC10, DIP2B, TRAF4, MIDN, NABP1, IRF1, NOTCH3, TGFBR1, ZSWIM4, LY6K, NSUN2, CDC6, ABCC2, NUCB1, LYG1, NIBAN2, BZW1, ZAN, SNORD17, SIRPB2, ZBTB45, ZBTB7B,
EPB41L1, ABTB2, PLEKHM1P1, TTC7A, GAS6-AS1, HAP1, SH2D3A, SLC45A4, RREB1, MGC72080, SNORA40, TTLL13, TEAD2, LOC729737, RSKR, MAP3K14-AS1, TRIM16, RHBDL2, MUC1, MYO1E, RUVBL2, HMGB3, CAP1, ST3GAL1, RHPN2,
FGD6, ZNF133, PLIN3, CAB39, RHOC, PRR5-ARHGAP8, PJA1, BLVRB, TSPAN1, SUPT6H, CPE, GLI4, KLHL2, LOC100132287, PSMD4, REXO2, ANGPTL4, KCNK6, SNORD33, CEP170B, LMO7, RELA, PRKAB1, VPS33B, EIF5B,
ITPK1, GDPGP1, CARINH, ARHGEF18, TPM3P9, XRCC3, S100A13, KNOP1, TRIM56, UBASH3B, ARHGAP42, GPR153, GARIN1A, ZC3H12C, MIR9-3HG, RDX, TMPRSS9, LOC100288181, ANXA2P2, SNORA2C, S100A16, CCS, ANAPC2, ZBTB42, ARHGAP27P1,
SYTL2, LENG1, SSNA1, AKT1S1, OSBP2, JUP, LOC644936, CIAO1, SLC3A2, TRPV1, NAIF1, NDOR1, SIM2, SNX33, KCP, PDE4D, GALNT12, FAM222B, SLC7A5, LINC01816, TPCN1, PHLDB2, FHOD1, PPIL2, SACK1H,
SNORA23, TACC2, CIMAP1B, PRSS27, CCDC57, CYP1B1, ZNF786, GSTK1, CSTF2, PSMD11, TRADD, TNFAIP1, CXCL16, SNORA71C, ZNF526, S100A11, GPRC5A, ETS2, PDGFB, DHRS7, WIPF2, FAM151A, GJA9, COXFA4L3, APEX2,
FER1L4, KSR1, SZT2, OAZ3, NECTIN4, CHTOP, GOLGA2, GLA, PERM1, STRA13, LINC01278, ABCD1, PER2, NTN4, UPK2, MAP3K9, CCDC9B, RCE1, SETD7, SRXN1, MPZL3, NFKB2, GTF3C2-AS1, GARIN5A, CHMP2A,
PLEKHG3, SIRT7, GOLGA5, HOMER3, ELFN2, TAPBP, RHBDD3, PANX2, LRRC8E, OSGIN1, ASCC2, SNORD62B, CLMN, MYEOV, MIDEAS, BZW2, MED25, UQCR11, PATJ, PAQR7, GIPC1, DLGAP4, OTUB2, LOC90834, ZNF839,
MIR761, GP6, EGFL7, ALDH3B1, SLC22A5, PAK4, TINCR, ITPA, MYOF, GRHL1, ZDHHC12, ZNRD2-DT, PSMC1, LACC1, ZNF281, GALNT6, KMT2D, DLGAP1-AS1, MTSS1, CCDC24, ZMIZ2, NFKBIB, RFFL, EIF1AD, TRIM16L,
CCNE1, DHX34, YIF1A, TGIF1, BAX, IQGAP1, ATG14, SLC29A3, CD14, GTF3C2, MYH14, PLEKHN1, MIR1291, NPAS2, OPA3, MYO1B, MPP3, GCC1, LATS2, GRAMD2A, SLC17A7, ISG20, SIK1, SLC5A6, CCDC157,
SURF6, S100A10, GAN, GDPD3, NOSIP, JOSD2, LIPT1, OSMR, CYRIB, TFRC, PCYOX1, MAP7, SPNS2, GNG13, TRIP11, MAP3K14, MYO5C, ARHGEF16, B4GALT4, PLXNB2, MIR4658, RHOB, APOBEC3B, PACS1, KRT7,
ZDHHC11, MYO6, PACS2, ARHGAP32, KLC2, LDLRAD1, MIR555, BRMS1, FNBP1, DDX23, ZNF687, MEAK7, PTRH1, GCNA, PTAFR, PIM3, CAPN2, TFAP2C, IGF1R, CDC25B, RNF115, CFL1, HECTD3, RAPGEF3, DAP3,
DDX60L, SP6, CINP, JUNB, RRBP1, MARVELD3, TMEM164, IER5L, USP53, TBC1D13, TRAF3, SLC35F6, MITD1, PPP1R12C, LYG2, SPECC1, TMEM63A, BCAP31, NEMF, TMEM184A, ABCG2, SNORD88C, RAB35, GPR107, ASPSCR1,
SNRPGP15, TENT4B, ABHD4, FRMD6-AS1, CLTRN, CXCR5, SMUG1, ZNF398, RNF24, RBM47, SLC46A3, TRIM6, SF3B4, TRAPPC14, PPP1R3B, SLC6A9, VAV2, AQP3, ITPKC, UBL4A, ITGAM, NFYC, PWWP2B, C22orf46P, AAK1,
ZMPSTE24, DRC4, DOCK5, VPS18, MED8, CASZ1, SERPINE3, MYO10, SPIRE2, KRT18, BAIAP2L1, LOC100505666, SNORD1C, CCDC97, VTI1B, NAGK, LOC100130547, TBC1D8, PTGR1, ITPRIP, POR, PGCKA1, IKBKG, C1orf116, CYSRT1,
PSMB4, GNPDA2, PSMC4, SNORD23, SEC23B, SF3A1, NRDC, CTPS1, SEMA4B, PRPF31, CRTC2, PIP4K2C, KDM2A, RAD51L3-RFFL, MINAR1, CCNYL1, DCST1, NGRN, NPEPPS, SYTL4, MIR4775, MIR3936HG, N4BP3, TIMCC, MIR1281,
DGKH, ZSCAN5B, DPP9-AS1, FA2H, VPS72, ZFP36, MIR4749, DPP9, CSRP1, CCDC149, MRPL9, CHKB-CPT1B, ITCH, NCAPH, CPT1B, LLGL2, C2CD2, CKS1B, TMEM51-AS1, LMTK2, KRT8, NUP214, AKAP8, TJP3, TP53I13,
BTBD6, UNC13D, DISP2, RHOF, C9orf78, LIF, AIFM3, CLIP1, RRAS, SLC44A2, CHKB, LOC100505951, PDCL3, ST14, MON1B, CENPI, CRISPLD2, EBNA1BP2, ADCK1, LOC100128077, RELB, LOC90784, LAMA3, RPL23AP64, DDRGK1,
ATP2B1, LOC100506282, RALB, HELZ2, ELF3, EGLN2, SNORA17A, RNF224, PSMD3, SRGAP1, ESYT2, DOLPP1, PRMT2IP, PTK6, AOC2, LAMB3, SEMA4C, LOC100130331, HGSNAT, RXRA, INPP4A, MED22, KIFC3, ADAMTSL4, SLC37A1,
BIRC3, EHBP1L1, BCL3, RAB4B-EGLN2, IL13RA1, LOC100130548, CHMP4A, ALDH3B2, MAST4, RAB1B, PLEKHA6, C6orf132, LOC100506257, SOX15, ABCC3, ARHGAP27, KANSL3, MIR632, CDH1, SGPP1, TMEM120B, PLAAT4, METRNL, TSPAN18, ATAD3C,
SLK, TGM2, RBBP9, SERINC2, DPP3, NR4A2, ATAD3B, PPP1R15A, CTNND1, OTX1, TNK1, DPAGT1, MIR23AHG, TFCP2, DPM2, ZC3HAV1L, MXD1, ZNF746, NR4A3, LINC00963, LSR, TRIP4, SHKBP1, CACNA1I, SNX27,
CCDC9, DENND4B, PPT1, TLE2, PNN, SLC2A8, RBM25, RICTOR, SELENOO, LOC100506870, GOLM1, HTATSF1, SERHL2, EEIG1, TMC5, ASAP2, ENOX2, CHEK1, ANO1, KCNC4, REEP6, PLPP3, UNC93B1, BIK, TNXB,
APOL6, MIR4687, PRKCH, EPN3, TTF1, SYNPO, NAT9, ASH1L, CELSR1, UFD1, CLTB, NEAT1, KRT80, APOL2, GREB1L, PPP4R3A, NID2, SLC35D4, EIF5, CAMK2G, LRP10, STAP2, DCAF4L1, PSMC2, SLFNL1,
GRHL3, RCN3, RAB11FIP4, FRMD8, TMEM53, LRRK1, TMEM218, ARMC7, RNF220, EFCAB14-AS1, TDRKH, NT5C2, RIOX1, URAHP, TWF1, NFXL1, SART1, MC1R, PPP1CA, TMEM131, EFCAB14, OTUD7B, NELFB, CANT1, GLE1,
POTEKP, UHRF1, IRAK2, VRK2

Low expression (816):
USP6NL, HNRNPUL1, CHCHD3, INVS, BRCC3, RNF138, TXNL4A, ZNF561-AS1, TOPORS, ERP44, NIPA2, TRAF3IP2-AS1, DIABLO, NLRC3, UBE3A, FAM216A, TUBGCP5, ROM1, ZNF646, DYM, LOC100289495, ZNF585B, ZNF24, ELP2, TADA3,
METTL15, KDSR, ECHDC1, H3C4, STAB1, ZNF407-AS1, NT5DC2, KYAT3, H4C5, SEPTIN7, NUDT12, PRMT6, ZNF271P, EPM2A, SLC71A1, C1orf54, MANEA, TPGS2, PCDHB14, SEPTIN4, ATP5F1A, PXK, COPS7B, LINC01003, TTC41P,
MPHOSPH9, UBE2B, ZNF493, GALNT1, NDUFB6, PIAS2, GOLIM4, FLJ37201, RGMB-AS1, ATP6V0A2, LINC01530, CASC2, CNDP2, CA13, SLC66A2, PHF21A, LAMB2P1, DNAH1, BSG, CLUL1, H2BC7, INO80C, HAUS1, C12orf57, PIK3C3,
CDC34, MIR630, CTSO, RNF138P1, TZMP1, ZNF197, CAAP1, VKORC1, ARMC1, SESN2, AMY2B, KATNA1, SEPSECS, CUTA, FLJ21408, CATSPERE, DNAJC18, SEC22C, C8orf44, APLN, LRRC70, SHOC2, TXNL1, KLHL9, PCDHB10,
BDNF, TMEM169, POLR2E, EPG5, ZNF93, HS2ST1, TLL2, KANSL1L, RNF125, LINC00663, FXN, DCP1B, PCDHB9, IER3IP1, GARS1, GTF3C1, RALA, ATP9B, SNX3, POLI, PFKM, HDHD2, PCMT1, H2AC7, KBTBD2,
ZC3H7A, BCLAF1, UBE2V2, RAB40B, TRAM2-AS1, AKAP7, BBS7, ZNF138, CAMTA1, ZNF680, MMAB, LOC100132352, DMAC1, IPO5P1, UBE2D2, CARF, PSIP1, CACUL1, WASF1, ZNF548, TIMM21, MEX3C, ZNF85, DPH3P1, FAM204A,
PSTK, LOC100131655, ATP6V1H, INHBE, MBD2, ZIC2, LANCL1, WDR82, JMJD1C-AS1, XXYLT1, MEGF9, CFAP70, PIGN, MIR4680, SS18L2, REV3L, PSTPIP2, TRAPPC8, EIF1B-AS1, BPNT2, ZNF668, KMT5A, SFT2D3, CRBN, TCF12,
CCNG1, ZNF383, POU5F1, PSPH, SAP30L, MTR, TMEM64, COLGALT2, ZNF236, FGFBP3, FCER1G, DNAJB11, MTX2, BBIP1, PRSS53, WDR48, BUB3, PCK2, ZNF91, ADNP2, MAN1A2, ARK2N, LINC00997, UQCC6, TIAL1,
ZNF585A, PEBP1, POLR1HASP, GPX1, NBPF14, TFDP2, ETFBKMT, FSIP1, EXTL2, ANKLE2, DDIT3, ZSCAN16-AS1, RBM26-AS1, RPL15, C18orf54, ZNF107, RPL17-C18orf32, UST, NXPH4, RPRD1A, FAM8A1, MINDY3, FAM229B, LOC729603, RNF126,
SYNC, TSPAN3, TREX1, SPOP, RB1CC1, ITGA9, FKBP7, CYP2U1, ZNF776, DOP1A, CEP63, BLMH, ARL6IP4, ZNF573, ULBP1, THSD1, GLT8D2, TRUB1, KIAA1143, IFT81, ANK2, KIF9-AS1, STON1-GTF2A1L, ABI2, FAM53C,
IRAK1BP1, MIR4700, NARS1, ZNF37BP, WDR18, KLHDC3, SYNE3, TMEM231, XKR9, ZNF675, DR1, ZNF506, TRMT11, ABHD10, PCNP, SBNO1, NUDT6, IFT74, BCL2L15, SLC18A2, TAS2R20, CFAP36, PPP1CC, LOC100506674, SCD5,
MAGI2, GLT8D1, MCM3AP-AS1, ZNF708, CACNB1, PDZD7, TCTN1, BDNF-AS, NFYB, THOC7, CSDE1, MYL5, SNHG6, CCDC71, GRPEL2, OSGEPL1, SIRT5, ZNF644, TSPYL4, ADIPOR2, CDC7, C12orf75, NDUFA1, LPXN, NRGN,
ZNF420, NDUFB5, TFEB, RNF113A, RTCA-AS1, GTF2H3, MIR641, ANKRA2, BDH2, FMO4, ZHX1, CCT6B, LOC100507283, MCMDC2, SDHAF4, LOC286190, ZNF876P, MARCHF9, ZNF607, FBXO38, ZNF100, IKZF5, SEC24B-AS1, DENND6A, CDK4,
ATP5MC3, ORMDL1, MAN1C1, SLC15A4, TAMM41, PCYOX1L, ATP1A1-AS1, TMEM128, PDZD8, FNIP1, PIP4P2, PDHB, TMT1A, RBMXL1, WARS2, AGPAT1, IFT38, TAB2, KIAA1328, GPX4, TSPYL1, LMAN1, DCAF10, SPACA6, CREBRF,
TMEM259, IVD, RNF157-AS1, TRDMT1, PKD1L3, LMO4, WDR7, TOMM20, GNMT, NXPE3, WNT5B, MATR3, RAB28, FGD5-AS1, DOK1, UBXN2B, TSHZ1, CTBS, PSMD9, FGF2, ARPC4-TTLL3, NEURL1, SLC30A7, SPRED1, DYRK4,
MBD1, ZNG1B, ME2, STX2, LZTFL1, NHLH1, OPA1, PGM5P2, IFT57, KATNAL2, SMARCB1, ZNF658, LYRM7, ZNF599, TRAM1, LOC389765, AACS, LACTB2, CHIC2, HDAC2, COQ7, STARD3NL, GPR155, TGS1, ACO1,
AGPAT5, ARL6IP6, CDKN1C, LOXL3, POGLUT1, RBFA, ARL6, ZNF431, BCL2, RBBP4, RNU2-1, C18ORF21, TMED2, HSP90B1, SCD, LOH12CR2, MAP3K7, SLIT1, VTA1, NIPSNAP3A, RWDD1, GABBR1, RPS20, GRIN3B, UQCC5,
SEC14L1P1, ARL5A, PCDHB13, AZIN2, ZNF430, GLB1L, COMMD2, RARS2, CCDC171, CCDC28B, STK36, GDF11, PARD3B, NDUFAF4, SF3B5, LRP4-AS1, MAP3K3, CCDC28A, SLC30A9, ENO2, ZMYND10, PTGR3, PLPP1, MTMR14, MCM3AP,
H2BC8, LINC00265, PHLPP1, GINM1, ANKRD28, HSF2, HCFC2, STON1, ZNF221, TSNARE1, C5, FLVCR1-DT, ZNF529, MTMR9, AFG1L, RWDD2A, SLC39A6, SMNDC1, ATP1A1, TTC33, ADAM11, ACAD11, LOC646778, RNU2-2, TBC1D1,
SELENOF, MIER2, MEIG1, ELP6, ICA1L, GLI1, RILPL2, GMPS, MTCL3, NUS1, MMEL1, TMEM39B, UQCRC1, FADS3, SKOR1, CCDC186, CFAP410, USP45, LINC01023, RRAGA, BRK1, STK11, PPP4R4, CUEDC2, CSPP1,
KNTC1, CYB5A, NANOS1, ZNF875, ZNF175, SGPP2, ZNF664, MXI1, FXR1, CEP19, RCL1, AHI1, RUFY1, LOC100507462, GNAZ, PGAP1, C1QL3, METTL8, IDH1-AS1, UNC79, ZNF639, MKRN2, ATP6V1A, ZNF264, EIF2B1,
SEPTIN1, POPDC2, MIR616, CDK14, SMIM8, LOC285074, ZBTB3, RAB5A, RAD18, CAMLG, ATP6V1G2, MTRFR, CYB5D2, H2AC13, ZC3H6, KDM5A, NR2F1, BBS10, ARHGAP9, TRAPPC2B, MTURN, NCBP2AS2, KANSL1-AS1, YTHDF3, FOCAD,
CSNK1G3, CSTPP1, TATDN2, COQ3, SH3GLB1, DCAF17, PP2D1, C21orf91, CETN3, SSR4P1, ALKBH3, BFAR, ZNF547, RUMY4, ZNF292, ANAPC13, FGF18, OGG1, U2SURP, DENR, MED16, VASH2, EARS2, EEF1AKMT2, FAR2,
TNKS, SLC1A4, ATP6V1B2, PIGX, LRRC37B, LOC554206, ZNF254, SYN1, DNAJC12, PAX6, OXNAD1, CCDC148, BCKDHB, ZRANB1, PRDX3, PDCD4, TRIM36, RIC8B, DGLUCY, NIPSNAP3B, LOC646762, CCNI, SMC3, SYBU, VN1R1,
NSMAF, RABEP1, RAB11FIP2, FKBP10, ST3GAL2, LOC100507557, SYNGAP1, APOM, BGLAP, SNORD58B, G3BP1, AP1S2, RENBP, R3HDM4, GPD1L, CD27-AS1, NOL4L, SKA1, NIPA1, FBXL4, KCNAB1, MRPL16, SETD5, RPL17, ING4,
DENND10, OSBPL6, SHF, ZNF26, ZNF268, GPR146, ZNF551, REEP2, ATP11C, ACSL4, EEA1, EDEM1, LSM5, FBXW11, GOT1, INSIG1, TRIM52-AS1, STARD4-AS1, MTMR10, MAZ, ZNF140, ZNF112, POLRMT, ANKRD34A, VCPIP1,
ORAI3, CAMK1D, TTBK2, ASNS, HNRNPUL2, MTCH2, AUTS2, C2orf72, STARD9, TCFL5, RAF1, CAMK2N2, TNFRSF19, TBPL1, THAP10, GDF9, NUP43, SHBG, NSMCE1, TTL, MSX1, VEGFB, IVNS1ABP, PXMP2, CENPH,
HERPUD2, SLC43A1, ELAC1, LINC01465, RUNDC3B, ZNF527, CD27, RNFT2, HBS1L, GTF2B, LOC283788, STXBP5-AS1, ZNF407, CCDC88A, PHGDH, CEP97, SNX13, KLC4, LNPK, GOPC, SHMT2, LOC100506990, C18orf32, CGGBP1, GABPB1-IT1,
MAP2K5, ZNF396, PLAA, NUDT21, DCAF6, TBL1XR1, HESX1, CCP110, JAGN1, DNAJC19, PJVK, SLC35A5, ARL3, RAET1K, RSPH9, USP4, SMARCC1, ALDH9A1, PTTG1, CPSF4L, PCCA, ZNF397, CTDP1, INPP5F, MCMBP,
DNAAF8, CCDC34, UBE2I, LRRC39, ZCWPW2, GNAI2, CHIC1, SFSWAP, ACADSB, PHOSPHO2, SLC25A38, TMCC2, LOC401052, STARD4, KCTD6, USP13, MTAP, DPY19L2P2, ATG3, ZNF25, ATF2, PHF13, CNOT7, AURKC, SBSPON,
PELI1, TOMM40L, DANCR, TNFRSF10C, CCDC18, RNF5P1, HACD3, TMX3, TMEM121B, PARD6G-AS1, ARL8B, H2AC11, SETMAR, CLEC4A, AZI2, MTMR4, KATNB1, TTI2, ZNF561, RPL32, EXOG, GK, N4BP2L1, C2, ACSS1,
RELCH, NCR3LG1, HDAC3, NSL1, ZNF117, ZNF512, DNALI1, STXBP5, ADD3, CNOT6L, ZNF732, UNC119B, ZNRF2P1, NSMCE4A, MBLAC2, ARSK, MCUR1, RPL5, SAP30, ARMC9, SNORD58A, ADO, TMED5, ITPKA, PIM2,
TM9SF4, CPED1, RPL35A, EPC2, FZD2, MLH1, PAIP2, GANAB, LOC100289098, SLC24A1, SH3BGRL, RNF5, NEK9, HIP1, CAPRIN1, EVI5

Gene list: NCI-H2126
